PMC193633-gb-2003-4-7-r46-s3.xls-up C U118-ABHD2
Homo sapiens, Enrichr library Rummagene signatures

Study: PMC193633
Set type: gene sets mined from supplementary tables of open-access papers
Resource: https://rummagene.com/

Labelled up (249):
PUM3, RAE1, ACSL1, PHLDA2, CDK4, RAB21, SHMT1, CCNB1, IP6K2, DDR1, MT2A, SERPINB8, FHL2, TKT, ODC1, KCNMA1, VEGFA, CKS1B, NMI, HSD17B10, ME2, GALE, ZNF148, NUP205, RTCA,
AXL, THBD, PHLDA1, MTHFD2, MCM2, B4GALNT1, CARS1, COX4I1, RORB, MAPK14, PITPNB, CEBPB, DTYMK, IFI30, RIT1, RSU1, SHROOM2, FOSL1, PDHA1, MCM4, ST3GAL1, LRP8, ATP5PO, PRPSAP1, WAPL,
VSNL1, ATP6V1A, TFAM, SERPINB2, CHAF1A, BMPR1A, STK25, GRK5, SOD2, METAP1, DUSP5, POLR2I, MPI, MYL6, CDC27, NDUFA9, CLN3, PFKP, GTF2H1, PRKAA1, SLC25A5, EXOSC9, ITGA7, FOXM1, SUCLG1,
SNRPB, CNBP, CCNA2, PTX3, CCND3, BYSL, PLAUR, ACO2, MCM3, BIRC2, PSIP1, IDH1, UBE2L3, LDLR, CLTA, FEN1, DUSP6, HPCAL1, QDPR, LSS, NCBP2L, SNRPF, ELF4, UGCG, PFKM,
MGLL, NCBP2, HSPA4, TXN, ZNF274, DYRK2, TSFM, SNRPGP15, MT1X, STX3, SERTAD2, BCL2L2, ENPP2, AOX1, RFC4, STAM, DNM1L, UBE2L5, GCHFR, CKS2, TGOLN2, TFRC, GLI1, SLC1A5, TM4SF1,
GYPC, PAICS, NAP1L4, SCG5, CYC1, RAD54L, PTS, TUBA4A, CTSL, DLGAP5, LGALS8, RAN, RCAN2, BNIP3, CCT2, PPP1R7, GGH, CDK16, DNAJC7, MIPEP, FST, GABRB1, DLAT, GLO1, PC,
HK1, PAFAH1B2, MRPS27, IFRD1, SRP19, ATP2B1, TCP1, VRK1, SLC25A11, DCTN6, MRPL3, ITGA2, PLAU, ELOC, KLF4, AMD1, PML, SLC25A1, SRPK1, FOXF2, NARS1, SLC35A2, MNAT1, MTHFD1, UBE2M,
SNRPG, RND3, MAPK9, PDXK, CTSV, ATP6V0C, GOT2, LIF, COX5A, GBA1, PRIM1, FADD, DHCR24, RRAS2, NPC1, HGF, KPNA2, ACO1, AKR1B1, ATP6V1B2, SPINT2, GSTO1, UBE2G1, CDK5R1, SQSTM1,
PSMD14, FOXC2, NR3C1, HINT1, KMT2A, TFCP2, ITPR1, MELK, LMAN2, SLC20A1, HMOX1, STC1, GLIPR1, PLA2G4A, SDHA, MMP1, TFPI2, IGFBP4, PTGER2, VASP, RRS1, PPP4R1, HOXD9, ARNT, SNRPC,
LDHB, SC5D, ATP6V1C1, KIF22, KIT, PIK3R4, CSTB, NAPA, MTIF2, H2AX, FKBP1C, SRSF9, MCM7, PSMC6, EPHA2, ADM, LTA4H, FKBP1A, GNG11, TOP2A, GNL2, ATR, SSTR5, ATP5MC3
